# PMC5665080 F1

Organism: Homo sapiens
Source: Enrichr library PFOCR Pathways 2023
Set type: genes read from a pathway figure of a published paper
Resource: https://pfocr.wikipathways.org/

Genes (9):
- FDPS (farnesyl diphosphate synthase)
- HMGCS1 (3-hydroxy-3-methylglutaryl-CoA synthase 1)
- MVD (mevalonate diphosphate decarboxylase)
- PMVK (phosphomevalonate kinase)
- MVK (mevalonate kinase)
- PDSS1 (decaprenyl diphosphate synthase subunit 1)
- KLHL27 (kelch like family member 27)
- ACLY (ATP citrate lyase)
- ACAT1 (acetyl-CoA acetyltransferase 1)

Study: PMC5665080
